U4 snRNP
Schizosaccharomyces pombe, Gene Ontology annotations

A ribonucleoprotein complex that contains small nuclear RNA U4, a heptameric ring of Sm proteins, as well as several proteins that are unique to the U4 snRNP, most of which remain associated with the U4 snRNA both while the U4 snRNP is free or assembled into the U4/U6 snRNP or into a series of spliceosomal complexes.

Identifier: GO:0005687
Synonyms: snRNP U4
Parent terms: is a spliceosomal snRNP complex
Aspect: cellular component
Evidence codes: IBA biological aspect of ancestor

Genes annotated directly: part of, IBA (6):
- prp31 (U4/U6-U5 snRNP complex subunit Prp31)
- smb1 (Sm snRNP core protein Smb1)
- smd1 (Sm snRNP core protein Smd1)
- smd3 (Sm snRNP core protein Smd3)
- sme1 (Sm snRNP core protein Sme1)
- smg1 (Sm snRNP core protein Smg1)
